# 2'-deoxyadenosine deaminase activity

Organism: Escherichia coli K-12
Source: Gene Ontology annotations
Aspect: molecular function
Evidence codes: EXP inferred from experiment; IEA electronic annotation

Catalysis of the reaction: 2'-deoxyadenosine + H+ + H2O = 2'-deoxyinosine + NH4+.

Genes annotated directly (1):
- add (adenosine deaminase): enables, EXP PMID:357905; IEA

Identifier: GO:0046936
Synonyms: deoxyadenosine deaminase reaction
Parent terms: is a hydrolase activity, acting on carbon-nitrogen (but not peptide) bonds, in cyclic amidines; is a deaminase activity
